# NINTEDANIB ESYLATE

Organism: Homo sapiens
Source: DGIdb

Targets (16):
- AKT1 (AKT serine/threonine kinase 1): DTC
- CFLAR (CASP8 and FADD like apoptosis regulator): inhibitor; ClearityFoundationClinicalTrial
- DSP (desmoplakin): PharmGKB
- FGFR1 (fibroblast growth factor receptor 1): inhibitor; ChEMBL, ClearityFoundationClinicalTrial, GuideToPharmacology, JAX-CKB, MyCancerGenome, TTD, TdgClinicalTrial
- FGFR2 (fibroblast growth factor receptor 2): inhibitor; ChEMBL, ClearityFoundationClinicalTrial, GuideToPharmacology, JAX-CKB, MyCancerGenome, TdgClinicalTrial
- FGFR3 (fibroblast growth factor receptor 3): inhibitor; ChEMBL, ClearityFoundationClinicalTrial, GuideToPharmacology, JAX-CKB, MyCancerGenome, TdgClinicalTrial
- FGFR4 (fibroblast growth factor receptor 4): inhibitor; ChEMBL, ClearityFoundationClinicalTrial, GuideToPharmacology
- FLT1 (fms related receptor tyrosine kinase 1): inhibitor; ChEMBL, ClearityFoundationClinicalTrial, GuideToPharmacology, MyCancerGenome, TdgClinicalTrial
- FLT4 (fms related receptor tyrosine kinase 4): inhibitor; ChEMBL, ClearityFoundationClinicalTrial, GuideToPharmacology, MyCancerGenome, TdgClinicalTrial
- KDR (kinase insert domain receptor): inhibitor; ChEMBL, ClearityFoundationClinicalTrial, DTC, GuideToPharmacology, MyCancerGenome, TTD, TdgClinicalTrial
- KIT (KIT proto-oncogene, receptor tyrosine kinase): JAX-CKB
- LATS1 (large tumor suppressor kinase 1): inhibitor; GuideToPharmacology
- PDGFRA (platelet derived growth factor receptor alpha): inhibitor; ChEMBL, ClearityFoundationClinicalTrial, GuideToPharmacology, MyCancerGenome, TdgClinicalTrial
- PDGFRB (platelet derived growth factor receptor beta): inhibitor; ChEMBL, ClearityFoundationClinicalTrial, GuideToPharmacology, MyCancerGenome, TTD, TdgClinicalTrial
- PIK3CA (phosphatidylinositol-4,5-bisphosphate 3-kinase catalytic subunit alpha): JAX-CKB
- RET (ret proto-oncogene): CGI
